hypoxia-inducible factor-proline dioxygenase activity
Gallus gallus, Gene Ontology annotations

Catalysis of the reaction: 2-oxoglutarate + L-prolyl-[hypoxia-inducible factor alpha subunit] + O2 = CO2 + succinate + trans-4-hydroxy-L-prolyl-[hypoxia-inducible factor alpha subunit].

Identifier: GO:0160082
Synonyms: HIF prolyl hydroxylase
Parent terms: is a peptidyl-proline 4-dioxygenase activity
Aspect: molecular function
Evidence codes: IEA electronic annotation

Genes annotated directly (3):
- EGLN3 (egl-9 family hypoxia inducible factor 3): enables, IEA
- P4HTM (prolyl 4-hydroxylase, transmembrane): enables, IEA
- EGLN1 (egl-9 family hypoxia inducible factor 1): enables, IEA
